glucocorticoid-remediable aldosteronism
Homo sapiens, Rat Genome Database disease ontology annotations

A primary hyperaldosteronism characterized by variably expressed and severe hypertension, hyperaldosteronism and abnormal adrenal steroid production which improve with exogenous glucocorticoid administration that has material basis in a chimeric gene formed of the CYP11B2 and CYP11B1 genes on chromosome 8q24.3.

Identifier: DOID:14080
Synonyms: ACTH-dependent hyperaldosteronism syndrome; aldosteronism sensitive to dexamethasone; familial hyperaldosteronism type I; FH I; glucocorticoid-suppressible hyperaldosteronism; GRA
Parent terms: is a primary hyperaldosteronism
Evidence codes: EXP inferred from experiment; IAGP association of genotype and phenotype

Genes annotated directly (4):
- CYP11B1 (cytochrome P450 family 11 subfamily B member 1): EXP from CTD PMID:1472060; IAGP from ClinVar; IAGP from OMIM; 19 more
- CYP11B2 (cytochrome P450 family 11 subfamily B member 2): EXP from CTD PMID:1472060; IAGP from ClinVar; IAGP from ClinVar PMID:10720073; 7 more
- LOC106799833: IAGP from ClinVar PMID:1430088; IAGP from ClinVar PMID:16030166
- HBD (hemoglobin subunit delta): IAGP from ClinVar PMID:12402333
